Phenotype: Arteriosclerosis
Species: Homo sapiens
Database: Human Phenotype Ontology gene annotations
Description: Sclerosis (hardening) of the arteries with increased thickness of the wall of arteries as well as increased stiffness and a loss of elasticity.
Identifier: HP:0002634
Parent terms: is a Abnormal systemic arterial morphology
Child terms with annotated genes: Atherosclerosis (87); Arteriosclerosis of small cerebral arteries (2); Premature arteriosclerosis (8)

Genes with this phenotype in their diseases (9):
- ABCC6 (ATP binding cassette subfamily C member 6): pseudoxanthoma elasticum (OMIM:177850)
- CAT (catalase): Acatalasemia (ORPHA:926, very rare)
- ERCC2 (ERCC excision repair 2, TFIIH core complex helicase subunit): Xeroderma pigmentosum-Cockayne syndrome complex (ORPHA:220295, very frequent)
- ERCC3 (ERCC excision repair 3, TFIIH core complex helicase subunit): Xeroderma pigmentosum-Cockayne syndrome complex (ORPHA:220295, very frequent)
- ERCC4 (ERCC excision repair 4, endonuclease catalytic subunit): Xeroderma pigmentosum-Cockayne syndrome complex (ORPHA:220295, very frequent)
- ERCC5 (ERCC excision repair 5, endonuclease): Xeroderma pigmentosum-Cockayne syndrome complex (ORPHA:220295, very frequent)
- HTRA1 (HtrA serine peptidase 1): Cerebral autosomal recessive arteriopathy-subcortical infarcts-leukoencephalopathy (ORPHA:199354, frequent)
- LIPA (lipase A, lysosomal acid type): Cholesteryl ester storage disease (ORPHA:75234, frequent)
- SMARCAL1 (SNF2 related chromatin remodeling annealing helicase 1): Schimke immuno-osseous dysplasia (OMIM:242900)

Further genes annotated to more specific terms (84):
XYLT2 CSF2RB ESR1 RBSN BRCC3 ZMPSTE24 SMAD3 ABCG5 LDLRAP1 ASAH1 SERPIND1 THSD1 ACTA2 MAT2A THSD4 ANGPTL6 FOXE3 EPHX2 TGFB3 SMAD4 PIK3CG GPIHBP1 TGFB2 ERCC6 GHR
LAMB2 AGXT LCAT LMNA NOTCH3 ABCA1 SLC6A1 CELA2A CSF2RA LIPC GGCX LRP6 APOA5 NSDHL HGD PCSK9 XYLT1 PRKG1 APOE EFEMP2 ZNF687 MYLK NEU1 NPC1 ENG
PPP1R17 TGFBR2 HEY2 PPARG PNPLA2 APOA2 TGFBR1 CEP19 VKORC1 LOX ADIPOQ APOA1 SMAD2 CYP7A1 ALMS1 ABCG8 ANTXR1 GLB1 SLC6A11 COL3A1 MYH11 MEF2A CYP27A1 ERCC8 SMPD1
MFAP5 TGFBR3 HLA-DRB1 FBN1 APOB ELN WRN LDLR NPC2
